Organism: Drosophila melanogaster
Source: Alliance of Genome Resources disease annotations
Evidence codes: IEA electronic annotation

Associated genes (1):
- CG6938 (uncharacterized protein): implicated via orthology, IEA based on ANO3 (Hsa)

Disease: dystonia 24
A focal dystonia that is characterized by focal dystonia affecting the neck, laryngeal muscles, and muscles of the upper limbs, and has material basis in autosomal dominant inheritance of heterozygous mutation in the anoctamin 3 (ANO3) gene on chromosome 11p14.
Identifier: DOID:0090052
Synonyms: ANO3-RELATED DISORDER; DYT24
Parent terms: is a autosomal dominant disease; is a focal dystonia
